Transcription factor: ZNF445 (zinc finger protein 445)
Species: Homo sapiens
Database: ChEA3 tissue library, liver
Content: genes co-expressed with the factor in samples of this tissue

Co-expressed genes (300):
KPNA5, MIPOL1, RPAP2, FRK, KMT2C, ATP9B, NOPCHAP1, SFT2D2, MDM4, FAM241A, REV3L, TBC1D8B, AGO3, FSIP2, MED13L, ASTN2, RBM28, ZNF8, KMT2A, SHISA9, VPS13B, ARID1B, ZSCAN30, NEDD4, INTU,
SETD2, NKTR, SMG1, WDPCP, HTN1, ZNF431, ZNF621, ZNF264, ARID1A, ORC4, EP300, ARID2, ODF2L, TMEM182, RP11-188C12.2, TMEM45A, KIAA1328, ANKRD17, KANSL1, CDKL5, MORC4, CHD2, BIRC6, ADAMTSL3, AL023806.1,
HECTD4, GSG1, NR2C2, ZNF587B, CYB5R5, BLOC1S6, UBN2, ZNF519, SMAD2, PEAK1, PCDHA4, SZT2, ZNF814, ZNF43, RP11-10O17.1, SHPRH, ASB3, ZNF91, TMEM212, CYSLTR1, ZNF793, NIBAN3, SPEN, ATXN3, LRBA,
WTIP, ACOT11, ZNF440, FAM228B, KAT6A, ZNF562, HLA-DQA1, PHC3, ZC3H11D, SON, GRAMD4P3, ZNF587, GPATCH2L, ZNF37BP, CREBBP, UNC80, YLPM1, OPHN1, POU2F1, RBM5, RASEF, FGF13, ZNF493, NIPBL, BPTF,
LDHAL6CP, LRCH3, BRWD1, HELB, HERC1, UBR4, MED13, PARP15, CFLAR, SULT1B1, FTO, RPS6KA5, C4orf36, USP34, NPIPB9, ZNF154, RP11-497H16.5, ZNF609, CLASP2, TNRC6B, PRR14L, RP11-153M7.3, ASH1L, CFAP54, NSD1,
SMG1P1, ZNF736, LCLAT1, NF1, ZNF708, VPS13D, MACF1, PSMD10P1, ZNF460, ZNF417, NPIPB4, KMT2D, MRTFB, TPM3P9, BRAF, SMG1P3, CCDC144BP, BLTP1, NCBP3, XRCC2, LCOR, CCDC125, DDX50P1, SPATA31G1, LIG3,
MSI2, ZNF506, UBR5, CHD6, RGPD8, STK33, ATAD2B, ZBTB37, IRGQ, DYRK1A, CCDC122, RC3H1, RP11-274B21.1, INO80D, REL, TAF1, UTRN, ADCY2, AFG2A, FAM193A, CTD-2554C21.2, GK5, SETD5, ZFYVE26, CFAP69,
SMG1P4, STARD9, LRIG2, ALMS1, ZNF26, GOLGB1, ACBD7, AC012513.4, ZNF551, AP000769.1, GADL1, RP11-9J18.1, ZFP14, DDHD1, HTT, CCSER1, HERC2, SRRM2, MYSM1, RAD51D, AFF1, ANKRD36, USP49, MED28, CNOT1,
TBC1D32, SLC35E3, KLHL33, ZNF407, WDFY3, ZNF875, RP11-124L9.2, SCAF8, SLC60A2, ZNF471, POLR2J3, LPP, ARIH1, POU5F2, TMEM106A, ZBTB40, TET3, DMXL1, SPDYE16, KLF8, SLC4A8, ZNF382, RNF213, ZNF236, ZNF552,
MAGI3, TRRAP, LATS1, VPS13C, GIGYF2, SLC15A2, DMTF1, KDM3B, HNRNPH1, VPS13A, ZNF347, ZNF789, GSTO2, ZNF850, ZNF765, PIKFYVE, MDN1, NBPF9, TSC1, AC010240.2, SFPQ, FRYL, RBPMS2P1, RP11-402K9.1, RPL7P7,
KIR3DX1, SRGAP3, TUT4, CSPG4P12, SACK1F, SLC24A1, POLE, ZNF611, TIGD1, ZNF780B, ELF2, ZNF549, RP11-631M6.3, EPB41L4A, CEP350, NFAT5, MMS22L, PCF11, RP11-47I22.4, ACVR2B, MBD5, NPAP1, CHD7, ZNF808, MGA,
SRCAP, PBX1, SETX, HIVEP1, ZKSCAN3, RP11-169L17.3, ABI2, LINC02898, MYCBP2, ZNF891, ZNF714, AC008072.1, GYG2P1, PDZD2, SREK1, TBCK, RICTOR, MPV17L, RAPGEF6, LRRTM2, ARFGEF1, ZNF233, SPG11, SUGP2, RBM12B
